# subglottis stenosis

Organism: Mus musculus
Source: Mouse Genome Informatics, Mammalian Phenotype annotations of single-gene genotypes

congenital or acquired narrowing or constriction of the subglottic airway, extending from just beneath the vocal cords down to the top of the trachea

Genes whose perturbation gives this phenotype (1):
- Dsg3 (desmoglein 3): Dsg3<sqk>/Dsg3<sqk> PMID:25542773

Identifier: MP:0030001
Synonyms: subglottic stenosis
Parent terms: is a larynx stenosis; is a abnormal subglottis morphology
